17894856-SuppList2
Homo sapiens, Enrichr library GeneSigDB

Study: PMID:17894856
Set type: gene signatures transcribed from tables of published papers
Resource: https://pubmed.ncbi.nlm.nih.gov/22110038/

Genes (257):
AC011816.4, AC046176.2, ACACB, ACSS3, ACTR3, ADGRG1, AGO2, AP2A2, APLP1, APPBP2, ARF4, ARF6, ARHGDIB, ARHGEF6, ARPC2, ATG9A, ATP2C1, ATP9A, AURKA, AZGP1P1, BIRC3, BIRC5, BRCA1, BUB1, BUB1B,
BX276089.1, C3, C7, CCL19, CCL2, CCNA2, CCNB1, CCNB2, CCNF, CCNT2, CCR2, CCR6, CCR7, CCT2, CD1E, CD27, CD74, CDC20, CDK1, CENPE, CENPF, CHUK, CKS1B, CKS2, CLTC,
COPA, CORO1A, CR2, CSE1L, CTB-33G10.1, CUL4B, CXCL1, CXCL12, CXCL3, CXCL5, CXCR2, CXCR4, DAP3, DDX41, DNASE2, DOCK1, DUSP4, E2F1, ECI2, EDAR, EIF3D, EIF3G, EIF3J, EIF4B, EIF4BP6,
ELMO1, ERP29, ESPL1, FADD, FANCL, FAS, FBXO7, FBXW4, FCER1A, FEN1, FGF9, FN1, FXR1, FYN, GALNS, GBP2, GFPT1, GINS2, GMFB, GNLY, GSTP1, GZMB, HCK, HDHD3, HFE,
HLA-B, HLA-C, HLA-DMA, HLA-DOB, HLA-DPA1, HLA-DPB1, HLA-DQA2, HLA-DQB1, HLA-DRA, HLA-DRB1, HLA-DRB4, HLA-E, HLA-F, HLA-G, HMMR, HTATIP2, IFITM1, IFITM3, IGF1, IGHG1, IKBKGP1, IL17A, IL27RA, IL2RG, IL6ST,
INSIG1, JAG2, JAK2, JCHAIN, JTB, KDELR2, KDELR3, KIF20A, KIF2C, KLRB1, KPNA2, KPNA6, KRAS, LPGAT1, LST1, LTBR, MAD2L1, MAP3K5, MBP, MELK, MKI67, MRPL24, MRPL9, MTA1, NAP1L1,
NCAPG, NEIL3, NEK2, NEK7, NFIB, NFKB1, NFYC, NOL3, NRAS, NSD2, NSF, NUAK2, ORC6, PABPC4, PAFAH1B1, PDCD4, PDHX, PFKFB3, PHLDA2, PIAS3, POLQ, PPP1CC, PRC1, PRKCB, PRKCH,
PRKD2, PSAT1, PSMA2, PSMA6, PSMB4, PSMB8, PTPRC, PTTG1, RAB22A, RAB2A, RAB33B, RAB3A, RAB8A, RABIF, RAD51AP1, RAD54L, RALA, RBBP6, RCC1, RDH11, RECQL4, RFC3, RP11-110C15.4, RP11-146N23.1, RP11-513I15.3,
RP11-641D5.1, RP11-771F20.1, RP11-848D3.1, RPL10AP6, RPL11, RPL18, RPL18AP3, RPL22, RPL24P4, RPL35A, RPL5, RPS16, RPS19, RPS5, RPS6, RPS6KB1, RPS6KC1, RRM2, RTEL1, SCLY, SECISBP2L, SGK3, SH2D1A, SIAH1, SMC1A,
SMC4, SNORA27, SNORA64, SNORA69, SNORD38, SNOU83B, SNU13, SNX4, SRPK1, STAM, STAT3, STAT5A, STRN3, STX3, SULF1, TCL6, TGFB2, TGFBR2, TMED1, TNFRSF11B, TNFRSF17, TNPO1, TSPAN3, TTK, TXNL1,
UBE2I, UBE2V2, USO1, USP32, VPS45, WSB2, YWHAQ
